# 15691381-Table5

Organism: Homo sapiens
Source: Harmonizome dataset GeneSigDB Published Gene Signatures
Set type: PubMedID
Association: gene-PubMedID associations by PubMedID of publication reporting gene signature
Measurement: association by data aggregation

Genes (137):
- ASCL2 (achaete-scute family bHLH transcription factor 2)
- SLC7A2 (solute carrier family 7 member 2)
- RAD54L (RAD54 like)
- CPT1B (carnitine palmitoyltransferase 1B)
- SLC9A7 (solute carrier family 9 member A7)
- TFF2 (trefoil factor 2)
- GATB (glutamyl-tRNA amidotransferase subunit B)
- P3H3 (prolyl 3-hydroxylase 3)
- PRSS3 (serine protease 3)
- IAPP (islet amyloid polypeptide)
- BMP1 (bone morphogenetic protein 1)
- FUT6 (fucosyltransferase 6)
- UTRN (utrophin)
- CPB1 (carboxypeptidase B1)
- CNNM2 (cyclin and CBS domain divalent metal cation transport mediator 2)
- MT1F (metallothionein 1F)
- XRCC4 (X-ray repair cross complementing 4)
- TNF (tumor necrosis factor)
- GRIN2D (glutamate ionotropic receptor NMDA type subunit 2D)
- TCEA2 (transcription elongation factor A2)
- ERCC4 (ERCC excision repair 4, endonuclease catalytic subunit)
- B3GALT5 (beta-1,3-galactosyltransferase 5)
- ARFGEF2 (ARF guanine nucleotide exchange factor 2)
- MUC1 (mucin 1, cell surface associated)
- ORC1 (origin recognition complex subunit 1)
- PRODH (proline dehydrogenase 1)
- NFIX (nuclear factor I X)
- PDE1A (phosphodiesterase 1A)
- ZPBP (zona pellucida binding protein)
- ZNF410 (zinc finger protein 410)
- SERPINB1 (serpin family B member 1)
- AMPH (amphiphysin)
- AIF1 (allograft inflammatory factor 1)
- CELA3A (chymotrypsin like elastase 3A)
- SPTBN2 (spectrin beta, non-erythrocytic 2)
- CD44 (CD44 molecule (IN blood group))
- REG1A (regenerating family member 1 alpha)
- CBL (Cbl proto-oncogene)
- SARDH (sarcosine dehydrogenase)
- IKZF1 (IKAROS family zinc finger 1)
- GAB2 (GRB2 associated binding protein 2)
- RBP4 (retinol binding protein 4)
- GSTP1 (glutathione S-transferase pi 1)
- CEACAM3 (CEA cell adhesion molecule 3)
- GABRP (gamma-aminobutyric acid type A receptor subunit pi)
- ABCA3 (ATP binding cassette subfamily A member 3)
- TTTY2 (testis expressed transcript, Y-linked 2)
- SST (somatostatin)
- CLCN1 (chloride voltage-gated channel 1)
- SPAG5 (sperm associated antigen 5)
- NTN3 (netrin 3)
- SART3 (spliceosome associated factor 3, U4/U6 recycling protein)
- NR1I3 (nuclear receptor subfamily 1 group I member 3)
- PTK2B (protein tyrosine kinase 2 beta)
- IGFBP5 (insulin like growth factor binding protein 5)
- MMP7 (matrix metallopeptidase 7)
- PURA (purine rich element binding protein A)
- YLPM1 (YLP motif containing 1)
- PDCD11 (programmed cell death 11)
- BFSP2 (beaded filament structural protein 2)
- SOS2 (SOS Ras/Rho guanine nucleotide exchange factor 2)
- REG1B (regenerating family member 1 beta)
- BRAF (B-Raf proto-oncogene, serine/threonine kinase)
- KIF22 (kinesin family member 22)
- TFF1 (trefoil factor 1)
- ISG15 (ISG15 ubiquitin like modifier)
- PHLDA2 (pleckstrin homology like domain family A member 2)
- CBX4 (chromobox 4)
- CDC25A (cell division cycle 25A)
- DENND5A (DENN domain containing 5A)
- VCAM1 (vascular cell adhesion molecule 1)
- TAP1 (transporter 1, ATP binding cassette subfamily B member)
- HRK (harakiri, BCL2 interacting protein)
- CD47 (CD47 molecule)
- IHH (Indian hedgehog signaling molecule)
- GALNT3 (polypeptide N-acetylgalactosaminyltransferase 3)
- P2RY11 (purinergic receptor P2Y11)
- CMA1 (chymase 1)
- NPY (neuropeptide Y)
- GABRA5 (gamma-aminobutyric acid type A receptor subunit alpha5)
- KIF1C (kinesin family member 1C)
- MIR9-1HG (MIR9-1 host gene)
- DLK1 (delta like non-canonical Notch ligand 1)
- AGER (advanced glycosylation end-product specific receptor)
- RPS6KA4 (ribosomal protein S6 kinase A4)
- PHIP (PHIP subunit of CUL4-Ring ligase complex)
- TERT (telomerase reverse transcriptase)
- SIX6 (SIX homeobox 6)
- HSPA2 (heat shock protein family A (Hsp70) member 2)
- LILRB2 (leukocyte immunoglobulin like receptor B2)
- RNASE2 (ribonuclease A family member 2)
- CTRB1 (chymotrypsinogen B1)
- BTN2A1 (butyrophilin subfamily 2 member A1)
- ABCC3 (ATP binding cassette subfamily C member 3)
- NPRL2 (NPR2 like, GATOR1 complex subunit)
- OPLAH (5-oxoprolinase, ATP-hydrolysing)
- TM4SF1 (transmembrane 4 L six family member 1)
- GSTM1 (glutathione S-transferase mu 1)
- SERPINA1 (serpin family A member 1)
- PSEN1 (presenilin 1)
- FLT1 (fms related receptor tyrosine kinase 1)
- PLRG1 (pleiotropic regulator 1)
- MAGEA9 (MAGE family member A9)
- H1-6 (H1.6 linker histone, cluster member)
- ABL1 (ABL proto-oncogene 1, non-receptor tyrosine kinase)
- S100A7 (S100 calcium binding protein A7)
- TNFRSF17 (TNF receptor superfamily member 17)
- HOXA4 (homeobox A4)
- HDAC5 (histone deacetylase 5)
- CCNO (cyclin O)
- DOC2A (double C2 domain alpha)
- TGM5 (transglutaminase 5)
- GYPB (glycophorin B (MNS blood group))
- FMO2 (flavin containing dimethylaniline monoxygenase 2)
- RASA2 (RAS p21 protein activator 2)
- HTR3A (5-hydroxytryptamine receptor 3A)
- PLAGL1 (PLAG1 like zinc finger 1)
- CCDC117 (coiled-coil domain containing 117)
- PLAUR (plasminogen activator, urokinase receptor)
- TMEM123 (transmembrane protein 123)
- FXYD2 (FXYD domain containing ion transport regulator 2)
- PVT1 (Pvt1 oncogene)
- CPA1 (carboxypeptidase A1)
- MT1H (metallothionein 1H)
- GCG (glucagon)
- MYL5 (myosin light chain 5)
- MVP (major vault protein)
- PRSS1 (serine protease 1)
- RAB3A (RAB3A, member RAS oncogene family)
- CBR3 (carbonyl reductase 3)
- HSD17B1 (hydroxysteroid 17-beta dehydrogenase 1)
- COX6A2 (cytochrome c oxidase subunit 6A2)
- FGF13 (fibroblast growth factor 13)
- IER3 (immediate early response 3)
- HSF4 (heat shock transcription factor 4)
- PLA2G15 (phospholipase A2 group XV)
- HLA-DOA (major histocompatibility complex, class II, DO alpha)

Study: PMID:15691381
Link: http://genesigdb.org/genesigdb/signaturedetail.jsp?signatureId=15691381-Table5
